beta-acoradiene synthase activity
Arabidopsis thaliana, Gene Ontology annotations

Catalysis of the reaction: (2E,6E)-farnesyl diphosphate = beta-acoradiene + diphosphate.

Identifier: GO:0102882
Parent terms: is a carbon-oxygen lyase activity, acting on phosphates
Aspect: molecular function
Evidence codes: EXP inferred from experiment; IEA electronic annotation

Genes annotated directly (1):
- AT5G44630 (Terpenoid cyclases/Protein prenyltransferases superfamily protein): enables, EXP PMID:15918888; IEA
